# GOCC_SPERM_HEAD_TAIL_COUPLING_APPARATUS

Organism: Mus musculus
Source: MSigDB 2026.2.Mm, GO cellular component

sperm head-tail coupling apparatus

Members (48):
Afg3l2, Aifm1, Akap4, Atp5f1d, Atp6v0a2, Capn2, Capzb, Ccdc146, Ccdc159, Ccdc34, Ccdc42, Cct2, Cdk20, Cep112, Cep128, Cep131, Cep162, Cfap221, Cfap47, Clns1a, Cntln, Coasy, Ctnna1, Cyb5r3, Dlat,
Dnaaf4, Dnajb13, Fsip2, Glipr1l1, Ift88, Lnpk, Mak, Mrps35, Ndrg1, Ndufb11, Pmfbp1, Prkar1a, Psma4, Psma6, Ptprk, Rab11fip4, Septin12, Spata6, Spata6l, Spatc1l, Stat6, Sun5, Tekt2

Exact source: GO:0120212
